# Dlx5 (distal-less homeobox 5) (part 2 of 2)

Organism: Mus musculus
Source: TFLink, small- and large-scale evidence

Targets, continued:
Rps6kb1, Ap4m1, Rhbdd3, Lsg1, Dyrk2, Fcmr, Ercc3, Arhgef6, Chp1, Fam98c, Zfp945, Dhx29, Nt5c2, Rps6, Taf4, Sdad1, Yipf4, Cdin1, Ctdsp1, Ccdc186, Ascc3, Gbp4, Ipmk, Snrpb2, Cnot7,
Lrrc59, Tmem263, Rasd1, Pcdh18, Slc4a7, Npm3, Csk, Mxd4, Adar, Gtf2h2, Ankrd13a, Gnl3l, Arl4a, Mrpl39, Col26a1, Tyw1, Dhx34, Ahcyl1, Mrps31, Nat8f1, Mmab, Mxi1, Gtpbp8, Stk38, Acin1,
Bola2, Rnf169, Tuba4a, Traip, Prtg, Ncf1, Cops7b, Gramd4, Ampd3, Maco1, Gigyf2, Shf, Col8a1, Mfhas1, Hacd2, Traf2, Upf3b, Dner, Ppm1d, Ell2, Atmin, Ube2e1, Cideb, Chd6, Irf2,
Dcaf13, Ptprs, Ankrd39, Sdk2, B4galt6, Cspp1, Rhbdd2, Uap1l1, Airim, Aknad1, Atg13, Fancd2, Rnf157, Mocos, Syne2, D830039M14Rik, Gprin3, Marveld1, Ttc17, Bdnf, Snrpf, Ybx1, Bglap, Ehd2, Slc12a6,
Swsap1, Kif13a, Creld1, Dhrs9, Nemf, Malsu1, Sap30, Asphd2, Galm, Rbms2, Pde4d, Arhgap28, Wdr7, Nomo1, Iqsec1, Babam2, Usp36, Naa15, Ddx24, 5330417H12Rik, Abi2, Phb1, Lix1l, Caprin1, H2ac22,
Dusp23, Glipr1, Gm26920, Hoatz, Colec10, S100a6, Lig4, Cnih4, Fam216a, Scn3a, Gpatch4, Ubxn2a, Ccdc85c, Trim2, Lats2, Irf1, Echdc2, Nuggc, Vkorc1, Timm17a, Rarg, Ephb3, Cul4a, Creb3l4, Pdzd9,
Endou, Cc2d2a, Sack1d, Elac2, Cped1, Abcg2, Klhdc2, Rtraf, Abca3, Wdr77, Fbxl14, Atp6v0d1, Pcbp2, Asphd1, Zc3h11d, Gstm1, Eno1, Ier5, Ttc23, Cyp1b1, Eaf2, Nol8, Gins4, Cdyl2, Cdadc1,
Zranb3, Pappa2, Usf1, Slc16a4, Hp1bp3, Paip2b, Dmp1, Ppa2, Lpar1, Kdsr, Pusl1, Cops2, Shc4, Mrps18b, Hcfc1, Kcnk10, Rragd, Lhx3, Bptf, Kiaa0895, Scaf1, Prkaa1, Iscu, Patj, Raet1e,
Styk1, Pex3, Cavin1, Golgb1, Plekhf2, Dck, Ddx19a, Ppp1ca, Cd302, Zscan22, Inip, Ccdc170, Magi2, Rps21, Mtrex, Ldlrad3, Gdf9, Nuf2, Rpl38, Scgb1c1, Rfx3, Bscl2, Neu2, C1galt1, Gtf3c4,
Ptcd2, Rad21, Papola, Mtmr9, Ccar1, Ranbp1, Ppm1k, Tbata, Mipol1, Cebpd, Pfkfb3, Pdik1l, Atxn2l, Bckdha, Dnai2, Ykt6, Mplkip, Fmnl1, Cog3, Sox6, Etl4, Ctso, Kctd1, Usp39, Ythdc1,
Lmna, Ercc1, Nfkbiz, Vps26b, Etfbkmt, Slc6a6, Abl1, Tcea2, Pik3c3, Banp, Ppif, Mettl26, Tmt1a2, Yars2, Alyref2, Gm17349, Pex13, Foxred2, Plekhg1, Ift122, Wdr33, Synj2, Abcd2, Nme5, Bambi,
Hnrnpf, Lonp2, Syncrip, Eva1c, Trip4, Pdrg1, Gatad2a, Exd2, Clhc1, Nop9, Camsap2, Dhx16, Trir, Pdgfa, Evi5, Snx17, Rps6ka2, Amdhd2, Stim1, Letmd1, Myo18a, Dync2li1, Bend6, Cnot12, Ctsa,
Svil, Bdp1, Tmem39b, Zfp958, Tnfaip3, Tubgcp3, Slc25a29, Hmga1, Sh3bp4, Impact, Mvd, Seh1l, Fntb, Atp5mc3, Nutf2, Oga, Prodh, Hpca, Slx4ip, Sh3bp5, Tsfm, Asb3, Abcb6, Mafg, Ano8,
Rapgef1, Suco, Senp2, Nt5dc2, Eif4e, Nfe2l1, Usp31, Agpat3, Atp5pf, Rragc, Arhgap22, Slx1b, Uba1, Gk5, H13, Agk, Id4, Ndufs1, Pls3, Nup88, Zfp148, Tmem132a, Sema4a, Heatr1, Ppm1j,
Chrna10, Rcc2, Hoxc5, Zfp692, Ccdc83, Noc3l, Pus3, Fhod1, Kdg4, Lonp1, A730071L15Rik, Anapc11, Thap11, Hilpda, Fig4, Ccn2, Slc2a3, Alg9, Rps7, Crygf, Ikzf5, Rbm15b, Gak, Kmt2d, Pop5,
Erlec1, Dennd1a, Ccnq, Cdc16, Cep164, Ccr5, Lrrc28, Pdss1, Dzip3, Gin1, Rab7, Srsf10, Jpt2, Vdac1, Rdm1, Prepl, Mef2a, Rhot1, Gripap1, Rint1, Spem2, Tmem69, Mvk, Osbpl10, Tnrc6a,
Nacc1, Nat10, Klf16, Mlkl, Ndufb10, Aebp2, Myo1c, Zcrb1, Rsrc1, B4galnt1, Stat5a, Gm5113, Zfp598, Bbof1, Ubac1, Lims1, Gramd1b, C1rb, Mov10, Catip, Txndc17, Slc39a13, Proser1, Timm50, Nadk,
Pik3r2, Sac3d1, Cited2, Celf1, Phospho1, Hgfac, Grid2ip, Mbd2, Ttll13, Phldb1, Krtap2-22, Ylpm1, Myl12a, Bbs5, Pigf, Tmtc3, Trap1, Phyhd1, Fbxo34, Rhbdd1, Riok2, Cxadr, Trib2, Ankrd27, Camkk2,
Bbs1, Acbd4, Dctn3, Lta, Adam19, Casz1, Eif2ak3, Unc119, Trpm8, Tmem82, Stard9, Inka1, Yae1d1, Mat2a, Ppa1, Clint1, Haus1, Gbp11, H2bc7, Cfap410, Icam2, Rmi2, Smpdl3b, Rpn2, Sfxn5,
Clec2g, Itprid2, Bbx, Hexim2, Hspa9, Ddr2, Cimip2a, Panx3, Tnfaip6, Nxt1, Ppie, Calr3, Tiparp, Map3k4, Ppox, Ilkap, Uqcrc1, Tmem140, Edn1, Cfap184, Pgrmc1, Nsmce4a, Ppp2r3a, Nelfe, Cdnf,
Dnajb5, Rubcnl, Alms1, Vwa8, Grwd1, Cep162, Gm5111, Trmt13, Rab18, Slc37a3, Tanc1, Tatdn3, Prxl2c, Zfp512, Zfp707, Mterf4, Blvra, Snx10, Supt7l, Ogn, Drc3, Rps29, Ncln, Ptch1, Zfp521,
Pyroxd1, Spaca6, Socs1, Rnf216, Tbp, Gjb4, Dhx30, Trmt112, Mrpl2, Akain1, Ccdc77, Glt6d2, Cyb5d1, Nfrkb, Aph1b, Lbhd1, Manea, Arhgap23, Mtres1, Tra2a, Heatr6, Stn1, Mcat, Cldnd1, Phex,
Ergic1, Ube2b, Tssk6, Rxfp3, Pum2, Paics, Mia2, Ikbke, Actn4, Cacng2, Luc7l2, Tmem138, Zc3h18, Pla1a, Ror2, Prex2, Gpd1l, Snx11, Son, Amdhd1, Pex14, Uxs1, Tcaf2, Calhm5, Dohh,
Gpsm1, Ep300, Hspa14, Sde2, Htra1, Sergef, Jade1, Rgs17, Timmdc1, Slc35f5, Plcb1, Tmem213, Atic, Plp2, Vps54, Ramp1, Adamtsl5, Sumf1, Tulp4, Nrep, Tln2, Rhobtb1, Trmt11, Cdc42ep5, Zwint,
Msn, Timm10, Ptgfrn, Banf1, Rfc4, Vps4b, Aicda, Hps6, Ccdc141, Ube2i, Trip12, Zkscan3, Arid4a, Tafa2, Plpp5, Neil1, Ostm1, Nmnat1, Tm7sf2, Ndufs3, Acsl3, Usp1, Chit1, Zfp341, Shc1,
Jun, Nprl3, Fpgt, Tpk1, Snu13, Cog4, Smim3, Ppm1a, Timm9, Racgap1, Vrk3, Gpc6, Ptp4a1, Cavin3, Gart, Tufm, Vegfa, Stambp, Tex14, Bud31, Spata6l, Ccdc97, Rsbn1, Dclre1a, Slc39a3,
Plekho2, Snx5, Hs2st1, Polr1b, Tecpr1, Cwf19l2, Dcp1a, Dlg2, Rpusd2, Canx, Tbc1d10a, Lsm14a, Emg1, Uqcc3, Agfg1, Rbm10, Zmpste24, Eif3a, Lipe, Mb21d2, Cemip2, Ice1, Nexn, Pepd, Smim26,
Ythdf2, Thyn1, Nudt19, Akirin2, Poc1a, Nucb1, Gm21974, Srrm3, Abcf2, Rpl23a, Ccdc88a, Adrm1, Ptcd1, Dynlt1, Mapk1, Pcdhb8, Itga9, Mapk3, Sspn, Ap3m1, Fdft1, Brf2, Ripor2, Ggta1, Six1,
Cct7, Mthfs, Tfap2b, Cxxc5, Ggact, Atp5f1b, Aatk, Gm10392, Kbtbd4, Zfp710, Rcan1, Sra1, Mapk11, Rbm25, Cd109, Cep44, Boc, Samd9l, Nbeal2, Prpsap1, Axin2, Slc35e3, Ahcyl2, 1700064H15Rik, Ca5a,
Cyp4f18, Bmf, Eid2b, Kpna6, Zfp472, Cox15, Ddx42, Cox18, Selenof, H2ac10, Tmprss9, Tbc1d31, Mpc1, Unc5b, Cdc123, Cpd, Kbtbd7, Hdac10, Dusp5, Nit2, Srp19, Pcid2, Rpl36, Gtf3c6, Acat2,
P4ha2, Lamb2, Per1, Strip1, Tm4sf1, Ctns, Jarid2, Fuca1, Castor1, H1f8, Maml3, Tmem25, Wdr18, Zbtb7a, Pdha1, 1810062G17Rik, Gm20403, Dusp7, Fhip1b, Klhdc4, Kctd10, Zscan25, R3hcc1l, Msmo1, Polr2e,
Ciz1, Slc39a7, Nt5m, Lars2, Secisbp2l, Gjc1, Arid5a, Tgif1, Pou2f1, Dst, Maf1, Zfhx2, Abi3, Fggy, Rps12, Myl6, Clec11a, Ciao3, Taok1, Rpusd3, Chst15, Usp48, Zfp759, Sec61bl, Zfp267,
Cnppd1, N4bp2l2, Atp11a, Rps10, Glcci1, Prps1, Cops5, H1f4, Rrm1, Gm20390, Pitpnm2, Satb1, Serpinb6b, Trim46, Alg3, 4930558K02Rik, Nagpa, Abhd16a, Snrpc, Barhl1, Polr3gl, Elk4, Helq, Kat7, Cpeb3,
Ets2, Erich1, Fabp12, Ift22, Fmn1, Dkc1, Btbd19, Rab32, Ajm1, Diaph1, Atf3, Irak1, Zfp354b, Ing3, Runx1t1, Cmklr1, Slc37a2, Cpap, Plcd1, Tet2, Tmem63a, Esf1, Mrpl28, Dbil5, Gga1,
Cript, Slc25a20, Tns1, Gm14326, Arl5b, Rcor1, Tnfrsf14, Cstf2t, Ark2c, Disp1, Sgms1, Baz1a, Ppp2r5d, Ndufb7, R3hdm1, Tnfrsf12a, Ttc9c, Tet1, Yes1, Tor1aip2, Sh3kbp1, Cks2, Sh2b3, Gbf1, Rab27a,
Selenbp1, Cntrob, Cdk13, Usp2, Dnajc30, Glis2, Hyal1, H2ac23, Slc25a22, Mab21l3, Igf1r, Herpud2, Rpl8, Rnf44, Rnf19b, Cxcl5, 1810024B03Rik, Cx3cl1, Dpm2, Xpa, Carinh, Setbp1, Ern1, Gnb1l, Med25,
Dda1, Grk4, Nedd8, Gabpb2, Tsc22d1, Ptov1, Lrrk1, Pigo, 1700012B07Rik, Rpp25l, Ptges2, Rad51, Igbp1, Slc25a1, Suox, Hif1an, Gtf2ird1, Prkcsh, Nisch, Nr1h3, Pcnx3, Pals2, Taok3, Tfip11, Gpcpd1,
Slc9a5, Cog1, Alcam, Mrpl42, Pdcd2l, Aaas, Rbsn, Ddx25, Toe1, Pias3, Map2k5, Igfbp3, Tpgs1, Reep5, Mindy3, Vmn1r4, Gm10549, Jup, Sp2, Smarcd1, Psmd1, Adgre5, Zfp975, Cdc14a, Atl2,
Pcdhb21, Prelp, Fbln5, Tpm1, Vip, Fndc1, Slc43a3, Plk2, Rpain, Stx16, Notum, Parp11, Dnm1, Gmppa, Lix1, Ankzf1, Gpatch8, Atxn7l2, Rhobtb3, Map3k3, Mrpl35, Gabpb1, Casp1, Cnpy3, Dgkd,
Zbtb10, St7, Pih1d2, Dcst1, Cdr2, Rpl21, Arl8a, Galnt15, Ugdh, Bicdl1, Vrk1, Ap3s2, Dpy19l4, Mpi, Nelfcd, Edem2, Hnrnpd, Bcl10, Nhlrc3, Zng1, Ptpn22, Rnf141, Grb2, Dctn1, Ints6l,
Nol11, Gtf2h4, Hus1, Lrrfip2, Zdhhc5, Mtf2, 3425401B19Rik, Fchsd1, Anapc2, 4833439L19Rik, Marchf5, Atp5mf, Lactb, Kbtbd6, Tmem101, Pdzd2, Acox3, Rnf7, Pgm2l1, Rnf6, D7Ertd443e, Setd5, Elac1, Sfxn1, Nhsl1,
Dtwd1, Tm2d1, Trim30b, Sh3glb1, Vmp1, C2cd3, Hsd17b11, Garin1b, Las1l, Gbx2, Armc1, Aarsd1, Pter, Cyth3, Nebl, Gm21981, Junb, Crybb3, Aasdh, Nsa2, Coxfa4l3, Drg2, Fblim1, Pdp1, Ints10,
Acsf3, 9530068E07Rik, Zmym4, Unc13b, Ilf2, Gm3086, Hectd3, Wnk1, Kif15, Clcn7, Myo10, Psg16, Dut, Prr13, Zfp770, Mis18bp1, Msl3, Pced1a, Gins1, Ifi205, Zfp574, Trp53rkb, Tmed2, Mettl1, Pknox1,
Ccdc120, Itgb8, Rbm42, Mgp, Mrps2, Mylk, Nab2, Ube2l6, Mrps5, H2bc12, Arih2, Ambn, Emb, Zfp182, Katnal1, Ppef1, Imp3, Samd8, Mroh7, Trim35, Mrps18a, Kif14, Txn1, Timm44, Lnx2,
Dph2, Pde6d, Mllt3, Mon2, Suv39h2, Scmh1, Crls1, Lmnb2, Arpc4, Cers2, Rps5, Polg, Hsd3b7, Gm14325, Lancl2, Ndufaf1, Them4, Rpl19, Snx29, Arhgap12, Col23a1, Zfp420, Clcn5, Paxbp1, Adgrl2,
Rps27l, Steap1, Wac, Arpc5l, Plk1, Brd2, Zfp696, Ass1, Isy1, Timcc, Thap2, Exoc7, Trip13, Sgk1, Msh6, Prdx1, Nkapd1, Czib, Sirt7, Creb3l1, Nsfl1c, Fam131b, Oip5, Glrx, Bag5,
Ncbp3, Stx5a, Bcl6b, Trp53rka, Mettl18, Stom, Cd3d, Eif4e2, Sharpin, Clk3, Abcb8, Gcnt2, Lingo1, Stag1, Zfp777, Gpatch3, Tpd52, Trappc3, Kat8, Ercc4, Ewsr1, Herc3, Minpp1, Rhd, Ssbp3,
Borcs5, Map3k11, Mrpl44, Rapgef2, Pabpc1, H2ac11, Bag3, Arhgef1, Scn1b, Zfp87, Grb10, Cyb561a3, Ppp3cb, Arl6ip6, Rgs20, Clns1a, Chmp4b, Akap7, Trim69, Efnb1, Dnajc8, Cpsf6, H2ac15, Cilk1, Rasal2,
Mtg2, Mtfr1l, Washc1, Cers6, Ttll11, Mynn, Gfus, Mob3b, Pbld1, Virma, Stk38l, Pdcd4, Lrp2bp, Comtd1, Ppid, Tigd3, Serinc4, Asgr1, Ccdc38, Zdhhc16, Sigmar1, Exoc1, Obi1, Ywhaq, Runx2,
Gata4, Npc1, Slc7a11, Cpeb2, Fhdc1, Hspa8, Ubb, Dcaf6, Pomt1, Pygb, Mttp, Pdlim5, Hemk1, Polr3f, Gse1, Phykpl, Kcnab1, H60b, Nrf1, Tmem95, Kdm2b, Cacna1c, Otx1, Zfpl1, Csnk1g1,
Mreg, Magoh, Aptx, Spred2, Bod1l, Nfkbil1, Map3k7cl, Cenpb, Fbxl18, Rpl24, Pik3ca, Gm14137, Ap5b1, Ece2, Zmym6, Tmem230, Cfap97d1, Prkdc, Chek2, Ip6k2, Tma7, Ess2, Uchl3, Vps13b, Fancc,
Gorasp1, Coq2, Rbm43, Pcdhb17, Adamts10, Gm10720, Ccnl1, Plec, Dmpk, Usp20, Nktr, Brwd1, Creb5, Rsrc2, Ccdc13, Vps37a, Zbtb48, Rps2, Ints5, Farp1, Skic3, Rpgrip1, Ppia, Eif1, Gm11042,
Kpnb1, Mars2, Mrps11, Lsp1, H2aj, Arhgef12, Cept1, Adam33, Has2, Alg12, Astl, Mtmr10, Shoc2, Tnfaip2, Polr2c, Tmem175, Tesk2, Trim34a, Tmem179b, Tshz1, Apex2, Vma12, Heca, Mcrs1, Hist1h2ap,
Atp5po, Ccdc59, Adamtsl2, Pkig, Hmcn1, Fam110a, Radil, Scrt1, Psmd6, Vgf, Psmd8, H3c2, Sdhaf2, Pus10, Mta3, Megf11, Fam171a2, Gm49486, Dcakd, Rpl37a, Zfp961, Rab2b, Prr11, Trappc2b, Zbtb2,
Hivep1, Fbxw17, Shq1, C1qbp, Htr1a, Fbxo28, Xpnpep1, Rpl18, Trmt2b, Nipa2, Crbn, Rbbp6, Ccdc92b, Hnrnpl, Grpr, Col27a1, Hinfp, Ankrd46, Fam50b, Dnajc2, Postn, Slc25a36, Tprg1l, Atp2b4, Tmcc2,
Zfp219, Mia3, Snx24, Prpf18, Adcy10, Vps4a, Phf3, Rusf1, Psmc3, Rpl9, Hs6st1, Pdgfrl, Psma7, Zfp516, 9430015G10Rik, Ebf1, Sympk, Zbtb35, Tspyl1, C1rl, Gm28557, Edil3, Pcdhb5, Kcnh6, Polr2f,
Gpatch1, Whr1, Cwc27, Coasy, Tmem167b, Zfp668, Gm26938, Mkrn3, Pdk2, Stag2, Prrc1, Atp5pb, Ruvbl1, Tspan4, Usp53, Acad8, Wdr74, Hif1a, Dnal4, Srsf2, Ndufa10, Rrp7a, Rassf5, Sez6l2, Lamtor3,
Scarb2, Ccdc177, Zfyve26, Myl3, Mrps33, Fem1c, Wdr36, Kif16b, Mrpl19, Tti2, Trim7, Lmcd1, Slc16a1, Gm42878, Smim7, Tap2, Peg12, Cenpi, Cdk11b, Rrs1, Ift20, Glra1, Ndufb3, Tmc8, Pip4k2b,
H2bc4, Stx7, Ddx41, Tmc6, Pgbd5, Cops6, Tbc1d14, Trdv1, Ctbp1, Lclat1, Rbm12b2, Etnk2, Nsun5, Atpsckmt, Plagl2, Ndor1, Cd164, Mutyh, Ube2g2, Scly, Gtf3c3, Prkar1b, Lrig2, Sbds, Trim39,
Pick1, Dctpp1, Amfr, Resf1, Ap4e1, Hsp90ab1, Cyth1, Klf7, Prss36, Rasa4, Irf9, Fetub, Arrb1, Rdh10, Kremen1, Slc4a1ap, 2610021A01Rik, Cpne5, Cdc42se1, Dgat2, Ccdc22, Nifk, Taf6l, Odad3, Nppb,
Podnl1, Dgcr6, Insig2, Lmo7, Niban1, Nfib, Rbm4b, Lig3, Rmc1, Polr3e, Mak16, Pag1, Dnajc10, Gcn1, Tmem222, Pagr1a, Opa3, Mdp1, Dennd4b, Cyb5b, Serpinh1, Smim19, Prr12, Aars1, Zfp111,
Polr1d, Tbxas1, Wsb1, Epc1, Dnph1, Gpr155, Dcxr, Rpl35a, Calhm6, Otud3, Ccng2, Ccdc9b, Ap3m2, Slc3a2, Nav1, Tnrc18, Zfp708, Ralgapb, Diras2, Ago2, Mrpl23, Lhfpl7, Slc33a1, Cgref1, Cryzl2,
Cwc22, Ino80b, Ankrd40, Emid1, Naa35, Prss32, Dcun1d3, Itga8, AI854703, Rpf2, Dagla, Abca4, Agtpbp1, Ube3b, Cd160, Myo9b, Fnbp4, Hipk2, Dab2ip, Mrps18c, Swi5, Itih1, Lrig1, Nmrk1, Ncald,
Rasal1, Tnc, Sdf4, Xaf1, Galk2, Rpl10a, Hexim1, Ndufa5, Slc10a6, Kdm8, Snf8, Hes6, Gm42688, Gdi1, Trafd1, Itgal, Rab3il1, Itpr1, Kdm5a, Ppp2cb, Soat2, Plxnd1, Glis3, Rap1b, Ccdc88c,
Grap, Fhl1, Popdc2, Timm10b, Mcph1, Bod1, Ndfip1, Nme6, Mitd1, Tet3, Tcf12, Fndc3a, Samd10, Pak1, Bak1, Tmem42, Capn3, Smc6, Cdc20, Dmtf1, Ppip5k1, Zswim7, C2cd5, Grn, Yipf2,
Gprin1, Camk2d, Itgav, Lpcat3, Sparcl1, Eipr1, Rbm17, Stx6, Cerk, Pigt, Psmg1, Mlph, Orc1, Cacnb2, Iffo2, Dffa, Matn3, Itpa, Exoc5, Prr14, Smurf1, Atg101, Tomm40l, Ccin, Myh10,
Ddost, Farsb, Tg, Cetn4, Cenpp, H3c1, U90926, Nudt13, Pfkfb2, Ubxn11, Dguok, Pomgnt1, Casq1, Ncoa4, Camk2a, Ccdc12, Slc39a14, Spata24, Esr2, Timeless, Sdhaf3, Gtpbp3, Cpsf1, Rasl11a, Mettl9,
Eif1ad, Tlr4, Pcgf1, Flot1, Psmb3, Prpf6, Lpcat4, Ctxn2, Cep85, Galnt4, Prkce, Fam193b, Washc2, Kalrn, Cln8, Gm20517, Morc3, Snrnp200, Hrh1, Hps4, Siae, Dnajc24, Ints9, Ift27, Ywhaz,
Pex10, Fam110b, Pml, Acp2, Golph3, Tshr, Agbl5, Gpr146, Marchf7, Prdx5, Dapk3, Ptdss2, Ddx54, Dnajc15, Pou2f2, Mrfap1, Rad51ap1, Gabarap, Dph1, Actg1, Stac3, Dars2, Ttc21a, Fhod3, Sumo3,
Unk, Eef1akmt3, Adh7, Eme2, Kntc1, Lgr4, Abca17, Rabep2, Hnrnph3, Aldh7a1, Traf1, Tsnax, Frmd4a, Carf, Tardbp, Mid1, Tstd3, Ube2r2, Pnpt1, Mipep, Dynlt3, Ube3d, Tspan31, Apold1, Rassf2,
Hsp90b1, Muc1, Slc9c1, Scand1, Gna12, Wdr83os, Brca2, Fut10, Cfap77, Tmem170b, Tsn, Spsb3, Opn1sw, Vasp, Dop1b, Togaram1, Snx13, P2rx4, Srek1ip1, Ube2h, Adk, Trim30d, Spopl, Enc1, Slc23a2,
Dennd6b, Ube2e2, Ubxn1, Rabgef1, Prpf38a, Strn3, Asl, Pax8, Uqcrh, Lmnb1, Sema3g, Med20, Sh3glb2, Mbd6, Sapcd2, Gm10974, Eya2, Itgb5, Erh, Dhx35, Rbm34, Espl1, Mcee, Pgd, Pura,
Oaz1, Vim, Gga3, Gucd1, Ckap5, Dnajb12, Kcnh2, Tomm22, Garre1, Tmbim6, Ap2s1, Tefm, Mphosph10, Vcan, Slc45a4, Jmjd1c, Cyb5r4, Mfap5, Wrap53, Lman2l, Auts2, Rpp38, Ier5l, Mylk3, Zfand3,
Hadha, B3galt4, Sec24a, Hycc1, Kazald1, Nrip1, Srpk1, Tmem168, Hapln1, Bach1, Apba1, Sgpl1, Gjc2, Bud13, Mlxip, Ccp110, Coro1a, Prkag2, Dbi, Mrpl3, Cenpu, Tfap4, Scn5a, Haspin, Wbp4,
Tbc1d7, Sos1, Zc3h15, Hacd3, Sec31a, Phkg1, Zbtb43, Eef2k, Ssbp2, Utp6, Ece1, Chd7, Ddx18, Tlr1, Chac1, Spns1, Ddx1, E2f4, Lims2, Gulp1, Crebl2, Scamp5, Tent5c, Pcca, Dhx15,
Stip1, Dmap1, Fam3c, Prrc2c, Atg7, Col5a2, Art3, Krtcap2, Kdm5c, Znrf2, Hsd11b1, Arhgef10l, Fam53b, Mrpl1, Ipo8, Ppp1r10, Eif3f, Ogt, Rpl13a, Mmp17, Nans, Echs1, Cnot6, Pfas, Tmem163,
Denr, Edc4, Zmiz1, Frg1, Eif2b4, Fbxw4, Adra1d, Upf3a, H2bc21, Vps37d, Tns3, Mdm4, P3h4, Txlnb, Asb6, Acadsb, Abca2, Fbxo22, Nab1, Sil1, Slc39a11, Antxr1, Elovl6, Rnf123, H2ac6,
Cdhr4, Atp6v1e1, Plcl2, Adck5, Proser2, Cd68, Btf3l4, Coq6, Mical1, R3hcc1, Cdca7, Thbs2, Ranbp9, Rab17, Klhl20, Pabpn1, Chac2, Lyrm7, Atg14, Brd10, Coa8, Ipo13, Coa6, Slc12a2, Lyrm4,
Islr, Sec22b, Asb1, Magi1, Wnt5b, Mideas, Orai3, Ache, Asb4, Snrpd1, Bcl7c, Nt5c3, Zfp652, Igfbp4, Pigq, Pakap, Pygo2, Ttc32, Nop2, Defb30, Rps26, Asb15, Disp2, Smco3, Rpia,
Hmox1, Tnfrsf23, Hypk, Usp15, Ift46, St3gal5, Map4k4, Prrx1, Wdr1, Gnb2, Etv4, Socs5, Plbd1, Cfap126, Exosc4, Ccar2, Prune1, Grpel1, Nmd3, Psmf1, Ldlrap1, Telo2, Cdk5rap1, Tyw5, Gfm2,
Vps53, Kdm3a, Cd1d1, Ggt1, Anxa5, Foxj3, Scrn2, Gipc1, Vps51, Mapk6, Tep1, Tmt1a, Cebpa, Krt86, Wasf2, Rgs9bp, Tsc1, Lrpprc, Ift70a1, Nbea, Wdr31, Matr3, Champ1, Lysmd1, Hnrnpc,
Zfp58, Ssc4d, Grcc10, Hmbox1, Tnni3, Mc5r, Brd9, Gm19426, Pom121, Chsy1, Zfp408, Swap70, Laptm4b, Gpn3, Smdt1, Fgf7, Urgcp, Snx32, Mettl5, Hdgfl2, Dok1, Skp1, Cavin4, Mrtfb, Eya3,
Kptn, Tcea1, Mtcl1, Khk, Setd2, Flrt3, Esyt1, Tmem218, Ticam1, Zfp260, Zfp952, Acad9, Epn1, H2ac13, Serpinf1, Pcdhgc3, Klhl17, Fosl2, Zfp771, Ubap2, Rmi1, Sf3a3, Eefsec, Tob2, Rhof
